# NOP6

Organism: Saccharomyces cerevisiae
Source: YeastEnrichr library PPI Hubs BioGRID 2018
Set type: interaction partners of the named gene

Genes (96):
- BMS1 (GTPase BMS1)
- BUB3 (Bub3p)
- CBC2 (nuclear cap-binding protein subunit CBC2)
- CBF5 (pseudouridine synthase CBF5)
- CBP2 (Cbp2p)
- CCM1 (Ccm1p)
- CCR4 (CCR4-NOT core exoribonuclease subunit CCR4)
- CDC33 (translation initiation factor eIF4E)
- CIC1 (Cic1p)
- DBP2 (DEAD-box ATP-dependent RNA helicase DBP2)
- DBP7 (putative ATP-dependent RNA helicase)
- DHH1 (DExD/H-box ATP-dependent RNA helicase DHH1)
- DRS1 (putative ATP-dependent RNA helicase)
- ECM16 (ATP-dependent RNA helicase ECM16)
- ENP2 (ribosome biosynthesis protein ENP2)
- ERB1 (ribosome biogenesis protein ERB1)
- GAR1 (H/ACA snoRNP pseudouridylase subunit GAR1)
- GBP2 (single-stranded telomeric DNA-binding/mRNA-binding protein)
- GIS2 (mRNA-binding translational activator GIS2)
- HAS1 (ATP-dependent RNA helicase HAS1)
- HMO1 (Hmo1p)
- HTB1 (histone H2B)
- HTB2 (histone H2B)
- IDI1 (isopentenyl-diphosphate delta-isomerase IDI1)
- IMD3 (IMP dehydrogenase IMD3)
- ISA1 (Fe-binding Fe/S cluster assembly protein ISA1)
- KAP95 (karyopherin beta)
- KRE33 (ribosome biosynthesis protein KRE33)
- KRI1 (Kri1p)
- KRR1 (ribosome biosynthesis protein KRR1)
- MAK21 (RNA-binding ribosome biosynthesis protein MAK21)
- MGM101 (Mgm101p)
- MMS22 (Mms22p)
- MNP1 (mitochondrial 54S ribosomal protein bL12m MNP1)
- MPT5 (Mpt5p)
- MSS116 (ATP-dependent RNA helicase)
- NHP2 (snoRNA-binding protein NHP2)
- NOC2 (mRNA-binding ribosome synthesis protein NOC2)
- NOC4 (ribosome biosynthesis protein NOC4)
- NOP12 (rRNA-processing protein NOP12)
- NOP2 (rRNA (cytosine-C5-)-methyltransferase NOP2)
- NOP58 (RNA-processing protein NOP58)
- NOP7 (mRNA-binding ribosome synthesis protein NOP7)
- NPL3 (mRNA-binding protein NPL3)
- NUG1 (RNA-binding GTPase NUG1)
- PAB1 (polyadenylate-binding protein)
- PDE2 (3',5'-cyclic-nucleotide phosphodiesterase PDE2)
- PET127 (Pet127p)
- POL5 (DNA-directed DNA polymerase)
- PRP43 (DEAH-box ATP-dependent RNA helicase PRP43)
- PUF3 (mRNA-binding protein PUF3)
- PUF6 (Puf6p)
- PWP1 (rRNA-processing protein PWP1)
- PWP2 (snoRNA-binding rRNA-processing protein PWP2)
- RCL1 (rRNA-processing endoribonuclease)
- RLI1 (Fe-S cluster-binding ribosome biosynthesis protein)
- RPA135 (DNA-directed RNA polymerase I core subunit RPA135)
- RPB10 (DNA-directed RNA polymerase core subunit RPB10)
- RPC82 (DNA-directed RNA polymerase III subunit C82)
- RPF2 (rRNA-binding ribosome biosynthesis protein RPF2)
- RPS11A (40S ribosomal protein uS17 RPS11A)
- RPS4A (40S ribosomal protein eS4 RPS4A)
- RPS7A (40S ribosomal protein eS7 RPS7A)
- RPS8A (40S ribosomal protein eS8 RPS8A)
- RRP12 (mRNA-binding protein RRP12)
- RRP5 (Rrp5p)
- RRT5 (Rrt5p)
- SDS22 (type 1 protein phosphatase-activating protein SDS22)
- SLF1 (Slf1p)
- SNR10 (ncRNA)
- SNR128 (ncRNA)
- SNR17A (ncRNA)
- SNR17B (ncRNA)
- SNR30 (ncRNA)
- SNR35 (ncRNA)
- SNR4 (ncRNA)
- SPB4 (ATP-dependent RNA helicase SPB4)
- SRP1 (karyopherin alpha)
- TIF2 (translation initiation factor eIF4A)
- TIF4631 (translation initiation factor eIF4G)
- TIF6 (translation initiation factor 6)
- TOM1 (E3 ubiquitin-protein ligase TOM1)
- TRA1 (histone acetyltransferase TRA1)
- TSR1 (small subunit rRNA maturation protein TSR1)
- UBP10 (ubiquitin-specific protease UBP10)
- UBP3 (mRNA-binding ubiquitin-specific protease UBP3)
- URB1 (Urb1p)
- URB2 (ribosome biogenesis protein URB2)
- UTP10 (snoRNA-binding rRNA-processing protein UTP10)
- UTP20 (Utp20p)
- UTP4 (small subunit rRNA maturation protein UTP4)
- VMA2 (H(+)-transporting V1 sector ATPase subunit B)
- VPH1 (H(+)-transporting V0 sector ATPase subunit a)
- YPP1 (Ypp1p)
- YRA1 (RNA-binding protein YRA1)
- YTM1 (Ytm1p)
